PLAC1 (Homo sapiens): relations recorded in MSigDB transcription factor motif sets

PLAC1 has its expression controlled by CEBPA; ESR1; GATA1; GATA6; JUN; LEF1; MECOM; MSX1; NHLH1; PAX2; REPIN1; STAT1.